microRNA set: regulation of hydrogen peroxide-induced cell death
Species: Mus musculus
Database: miEAA, miRPathDB GO Biological process mature

microRNAs (2):
mmu-miR-142a-5p, mmu-miR-186-5p
